npBAF complex
Danio rerio, Gene Ontology annotations

A SWI/SNF-type complex that is found in neural stem or progenitor cells, and in human contains actin and proteins encoded by the ARID1A/BAF250A or ARID1B/BAF250B, SMARCD1/BAF60A, SMARCD3/BAF60C, SMARCA2/BRM/BAF190B, SMARCA4/BRG1/BAF190A, SMARCB1/BAF47, SMARCC1/BAF155, SMARCE1/BAF57, SMARCC2/BAF170, PHF10/BAF45A, ACTL6A/BAF53A genes. The npBAF complex is essential for the self-renewal/proliferative capacity of the multipotent neural stem cells.

Identifier: GO:0071564
Parent terms: is a SWI/SNF superfamily-type complex
Aspect: cellular component
Evidence codes: IBA biological aspect of ancestor; IEA electronic annotation

Genes annotated directly (5):
- actl6a (actin like 6A): part of, IEA
- phf10 (PHD finger protein 10): part of, IEA
- smarcb1a (SWI/SNF related BAF chromatin remodeling complex subunit B1a): part of, IBA
- smarcc1a (SWI/SNF related BAF chromatin remodeling complex subunit C1a): part of, IBA
- smarcc2 (SWI/SNF related BAF chromatin remodeling complex subunit C2): part of, IBA
